Organism: Homo sapiens
Source: Harmonizome dataset GO Biological Process Annotations 2023
Set type: biological process
Association: gene-biological process associations from curated gene annotations
Measurement: association by literature curation

Genes (14):
SULT1B1, SULT2A1, ABHD14B, TPST1, SULT2B1, SULT1A2, SULT1E1, ENPP1, SULT1A3, SULT1C3, SULT1C4, TPST2, SULT1A1, BPNT1

Gene set: purine ribonucleoside bisphosphate metabolic process
The chemical reactions and pathways involving a purine ribonucleoside bisphosphate, a compound consisting of a purine base linked to a ribose sugar esterified with one phosphate group attached to each of two different hydroxyl groups on the sugar. (Gene Ontology, GO_0034035)
Link: http://amigo.geneontology.org/amigo/term/GO_0034035
